Organism: Homo sapiens
Source: Harmonizome dataset DisGeNET Gene-Disease Associations
Set type: disease
Association: gene-disease associations curated from genetic association studies
Measurement: genetic association by data aggregation from genome-wide association and other genetic association studies

Genes (41):
ZNF410, MBL2, HAMP, IL6, MYDGF, IL27, IL4, BCL11B, CXCL12, PRKAA1, ST14, VDR, RIPK3, IL33, S100B, TNF, RETN, PRSS1, PRKAA2, S100A12, IL10, MAPK14, EGF, CXCR4, FCGR1A,
TLR4, IL17D, NAMPT, GDE1, S100A1, CRP, NOD2, CSF2, PIK3CA, PRKAB1, IL1A, CD14, CIRBP, HDAC6, LAMC2, MFGE8

Gene list: Bacterial Sepsis Of Newborn
Link: https://www.disgenet.org/browser/0/1/0/C3665339
